Gene set: G86752LQ
Species: Homo sapiens
Database: Enrichr library GlyGen Glycosylated Proteins 2022
Set type: proteins carrying a glycan
Resource: https://www.glygen.org/

Genes (17):
- HP (haptoglobin)
- FN1 (fibronectin 1)
- KLK3 (kallikrein related peptidase 3)
- KNG1 (kininogen 1)
- EPG5 (ectopic P-granules 5 autophagy tethering factor)
- VTN (vitronectin)
- PLTP (phospholipid transfer protein)
- ORM1 (orosomucoid 1)
- ACP3 (acid phosphatase 3)
- CLU (clusterin)
- ORM2 (orosomucoid 2)
- CP (ceruloplasmin)
- LUM (lumican)
- C1QA (complement C1q A chain)
- APOD (apolipoprotein D)
- HPX (hemopexin)
- VWF (von Willebrand factor)
